# Depression in children

Organism: Homo sapiens
Source: DisGeNET, all sources
Class: Mental or Behavioral Dysfunction

Score 0.3 or more (1):
TPPP

Score below 0.1, mostly text-mined (7):
BDNF, SLC6A4, COMT, ID3, MTHFR, OTX2, TNF

UMLS: C3826462
